# abnormal embryo development

Organism: Mus musculus
Source: Mouse Genome Informatics, Mammalian Phenotype annotations of single-gene genotypes
Further genes annotated only to more specific terms: 1164

anomaly in the establishment of the characteristic configuration of the embryonic body

Genes whose perturbation gives this phenotype (203):
- Prorp: Prorp<tm1.2Afi>/Prorp<tm1.2Afi> PMID:27498866
- Fgf10: Fgf10<tm1.1Sms>/Fgf10<tm1.1Sms> PMID:20171206; Fgf10<tm1Wss>/Fgf10<tm1.1Sms> PMID:20171206
- Tmem132a: Tmem132a<tm1a(KOMP)Wtsi>/Tmem132a<tm1a(KOMP)Wtsi> PMID:39385148
- Mixl1 (Mix paired-like homeobox): Mixl1<tm1Robb>/Mixl1<tm1Robb> PMID:12117810; Mixl1<tm1.1Robb>/Mixl1<tm1.1Robb> PMID:12117810
- Itgb1: Itgb1<tm1Ehi>/Itgb1<tm1Ehi> PMID:11980921; Itgb1<tm13.1Ref>/Itgb1<tm13.1Ref> PMID:22561348; Itgb1<tm10.1Ref>/Itgb1<tm10.1Ref> PMID:22561348
- Tmed2: Tmed2<99J>/Tmed2<Gt(PST809)Mfgc> PMID:20178780
- Chuk: Chuk<em1(IMPC)Ccpcz>/Chuk<em1(IMPC)Ccpcz>
- Nr5a2: Nr5a2<tm1Lex>/Nr5a2<tm1Lex> PMID:15831456
- Fbxo5: Fbxo5<tm1Dlim>/Fbxo5<tm1Dlim> PMID:16809773
- Mthfd2: Mthfd2<tm1b(EUCOMM)Wtsi>/Mthfd2<tm1b(EUCOMM)Wtsi>
- Taf7 (TATA-box binding protein associated factor 7): Taf7<tm1.1Dss>/Taf7<tm1.1Dss> PMID:22411629
- Rasa3: Rasa3<tm1Shiw>/Rasa3<tm1Shiw> PMID:17179160
- Bmper: Bmper<tm1Cpat>/Bmper<tm1Cpat> PMID:19221194; Bmper<tm1Cpat>/Bmper<+> PMID:19221194
- Zic3: Zic3<tm1Bca>/Zic3<tm1Bca> PMID:16397896; Zic3<tm1Bca>/Y PMID:16397896
- Slc25a1: Slc25a1<tm1b(EUCOMM)Wtsi>/Slc25a1<tm1b(EUCOMM)Wtsi>
- Dicer1: Dicer1<tm1.1Vlcg>/Dicer1<tm1.1Vlcg> PMID:23918385
- T: T<c>/T<c> PMID:5906493; T<h>/T<h>
- Ddx6: Ddx6<em1.2Ysa>/Ddx6<em1.2Ysa> PMID:36197846
- Uqcc3: Uqcc3<em1(IMPC)Bay>/Uqcc3<em1(IMPC)Bay>
- Cfap276 (cilia and flagella associated protein 276): Cfap276<em2.1Fuxi>/Cfap276<em2.1Fuxi> PMID:32592472
- Tmem70: Tmem70<em2(IMPC)Bay>/Tmem70<em2(IMPC)Bay>
- Arc: Arc<tm1Amt>/Arc<tm1Amt> PMID:10727859
- Lpar4: Lpar4<tm1Sati>/Y PMID:20713964; Lpar4<tm1Sati>/Lpar4<tm1Sati> PMID:20713964
- Pitx2: Pitx2<tm1.1Dmm>/Pitx2<tm2Sac> PMID:21898763; Pitx2<tm1.1Dmm>/Pitx2<tm1.1Dmm> PMID:21898763
- Yap1: Yap1<tm1Smil>/Yap1<tm1Smil> PMID:16354681
- Slc39a4: Slc39a4<tm1Gka>/Slc39a4<+> PMID:17483098
- Dhx9: Dhx9<tm1Ehl>/Dhx9<tm1Ehl> PMID:9811865
- Ipo9: Ipo9<em1(IMPC)Bay>/Ipo9<em1(IMPC)Bay>
- Wdr35: Wdr35<tm2a(EUCOMM)Hmgu>/Wdr35<yeti> PMID:21473986
- Kif16b: Kif16b<tm1.2Noh>/Kif16b<tm1.2Noh> PMID:21238925
- Dgcr8: Dgcr8<em1Ysa>/Dgcr8<em1Ysa> PMID:36197846
- Kynu: Kynu<em1Dunw>/Kynu<em1Dunw> PMID:28792876
- Hnf4a: Hnf4a<tm1Dnl>/Hnf4a<tm1Dnl> PMID:7958910
- Xist: Tsix/Xist<tm3Sado>/Xist<+> PMID:18057104; Xist<tm5Sado>/Xist<+> PMID:19036803
- Kat2a: Kat2a<tm3.1Roth>/Kat2a<tm3.1Roth> PMID:18330926
- repro31: repro31/repro31
- Slc30a9: Slc30a9<em1(IMPC)Bay>/Slc30a9<em1(IMPC)Bay>
- Om: Om/Om<+> PMID:4431024
- Cpap: Cpap<tm1b(EUCOMM)Wtsi>/Cpap<tm1b(EUCOMM)Wtsi> PMID:24706806
- Hif1a: Hif1a<tm1.1Mcs>/Hif1a<tm1.1Mcs> PMID:16510872; Hif1a<tm1.1Mcs>/Hif1a<+> PMID:16510872
- Fgfr2: Fgfr2<tm1.1Wrst>/Fgfr2<tm1.1Wrst> PMID:17150206
- Smad1 (SMAD family member 1): Smad1<tm1Rob>/Smad1<tm1Rob> PMID:11566864
- Flrt3: Flrt3<tm2Kln>/Flrt3<tm2Kln> PMID:19056886
- Hira: Hira<tm1Pjs>/Hira<tm1Pjs> PMID:11884616; Hira<tm2Pjs>/Hira<tm2Pjs> PMID:11884616; Hira<Tn(mm-DTT-3XSstop)L.1Ddra>/Hira<Tn(mm-DTT-3XSstop)L.1Ddra> PMID:19884347
- Haus6: Haus6<tm1.2Sdwb>/Haus6<tm1.2Sdwb> PMID:27052165
- Zfp568: Zfp568<chato>/Zfp568<chato> PMID:15755804; Zfp568<chato>/Zfp568<chato> PMID:21094155
- Smo: Smo<tm1Amc>/Smo<tm1Amc> PMID:17881493; Smo<tm1b(KOMP)Wtsi>/Smo<tm1b(KOMP)Wtsi>
- Arhgef7 (Rho guanine nucleotide exchange factor): Arhgef7<tm1d(EUCOMM)Wtsi>/Arhgef7<tm1d(EUCOMM)Wtsi> PMID:25512563
- Chmp5: Chmp5<tm1Gho>/Chmp5<tm1Gho> PMID:16567502
- Pole4: Pole4<tm1(KOMP)Vlcg>/Pole4<tm1(KOMP)Vlcg> PMID:29754823
- Rad9b: Rad9b<tm1Lieb>/Rad9b<+> PMID:20842695
- Ccdc198: Ccdc198<em1Iad>/Ccdc198<em1Iad> PMID:37248239
- Sestd1: Sestd1<tm1.1Bnrc>/Sestd1<tm1.1Bnrc> PMID:23696638
- Tsix: Tsix/Xist<tm3Sado>/Tsix<+> PMID:18057104
- Csk: Csk<tm2b(EUCOMM)Hmgu>/Csk<tm2b(EUCOMM)Hmgu>
- Dnaaf2: Dnaaf2<tm1.1(KOMP)Vlcg>/Dnaaf2<tm1.1(KOMP)Vlcg>
- Ankrd11: Ankrd11<tm1b(EUCOMM)Wtsi>/Ankrd11<tm1b(EUCOMM)Wtsi>
- Taf13: Taf13<em1(IMPC)J>/Taf13<em1(IMPC)J> PMID:38593904
- Fdxr: Fdxr<tm1Xch>/Fdxr<tm1Xch> PMID:28747430
- Apc: Apc<Min>/Apc<Min> PMID:7496034
- Dapk3: Dapk3<Gt(YTA407)Byg>/Dapk3<Gt(YTA407)Byg> PMID:25304685
- Ctdp1: Ctdp1<em1.1Ntw>/Ctdp1<em1.1Ntw> PMID:33408128
- Clspn: Clspn<tm1(KOMP)Vlcg>/Clspn<+> PMID:36240068
- Lfng: Lfng<tm1Rjo>/Lfng<tm1Rjo> PMID:9690473
- Arhgap35: Arhgap35<tm2Jset>/Arhgap35<tm2Jset>
- Nup98: Nup98<tm1Jvd>/Nup98<tm1Jvd> PMID:11248054
- Bub1b: Bub1b<tm1.1Hsl>/Bub1b<tm1.1Hsl> PMID:23878276
- Ccna2: Ccna2<tm1Sot>/Ccna2<tm1Sot> PMID:10864467
- Trp73: Trp73<tm1Mak>/Trp73<tm1Mak> PMID:18805989
- Arpp19: Arpp19<tm1d(KOMP)Mbp>/Arpp19<tm1d(KOMP)Mbp> PMID:30626720
- Apex1: Apex1<tm1Djc>/Apex1<tm1Djc> PMID:9806499; Apex1<tm1Cur>/Apex1<tm1Cur> PMID:8799128
- Lin9: Lin9<Gt(RRI306)Byg>/Lin9<Gt(RRI306)Byg> PMID:20404087
- Rpl22l1: Rpl22l1<tm1.1Psam>/Rpl22l1<tm1.1Psam> PMID:28076796
- Shh: Shh<tm3(cre)Chg>/Shh<tm3(cre)Chg> PMID:20400693
- Prune1: Prune1<Tg(Tyr)2391A-1a3Ove>/Prune1<Tg(Tyr)2391A-1a3Ove>
- Mre11a (MRE11A homolog A, double strand break repair nuclease): Mre11a<tm1Dof>/Mre11a<tm1Dof> PMID:18854157
- Hsd17b12: Hsd17b12<Gt(A030E06)Wrst>/Hsd17b12<Gt(A030E06)Wrst> PMID:20130115
- Ift172: Ift172<tm1.2Rama>/Ift172<tm1.2Rama> PMID:19521792; Ift172<tm2b(EUCOMM)Hmgu>/Ift172<tm2b(EUCOMM)Hmgu>
- Ddc: Ddc<tm1Umon>/Ddc<tm1Umon> PMID:28973165
- Qki: Qki<qk-k2>/Qki<qk-k2> PMID:3410318
- Ppp6c: Ppp6c<tm1.1Shma>/Ppp6c<tm1.1Shma> PMID:25486434
- Rdh10: Rdh10<tm1.1Ics>/Rdh10<tm1.1Ics> PMID:21930923; Rdh10<tm2Ics>/Rdh10<tm2Ics> PMID:21930923
- Rlim: Rlim<tm1.1Inba>/Rlim<tm1.2Inba> PMID:20962847
- Pou2f1: Pou2f1<tm1Cav>/Pou2f1<tm1Cav> PMID:20876643
- Rangap1: Rangap1<Gt(U3neo)1B6Rul>/Rangap1<Gt(U3neo)1B6Rul> PMID:8314081
- Rint1: Rint1<tm1Whl>/Rint1<tm1Whl> PMID:17470549
- Mdm4: Mdm4<Gt(VICTR20)7Lex>/Mdm4<Gt(VICTR20)7Lex> PMID:20962274
- Ooep: Ooep<Gt(139A2)Cmhd>/Ooep<Gt(139A2)Cmhd> PMID:18804437
- Padi6: Padi6<tm1.1Jgo>/Padi6<tm1.1Jgo> PMID:18599511
- Fen1: Fen1<tm3Klng>/Fen1<tm3Klng> PMID:18559501
- Smarca5 (SNF2 related chromatin remodeling ATPase 5): Smarca5<tm1Ais>/Smarca5<tm1Ais> PMID:14617767
- L3mbtl2: L3mbtl2<tm1.2Haho>/L3mbtl2<tm1.2Haho> PMID:22770845
- Kdr: Kdr<tm1.2Jamb>/Kdr<tm1.2Jamb> PMID:19668192
- Apob: Apob<tm3Sgy>/Apob<+> PMID:9026532; Apob<tm3Sgy>/Apob<tm3Sgy> PMID:9026532
- Pdpk1: Pdpk1<tm1Ejm>/Pdpk1<tm1Ejm> PMID:15116068
- Kifbp (kinesin family binding protein): Kifbp<em1Hmy>/Kifbp<em1Hmy> PMID:29192291; Kifbp<em2Hmy>/Kifbp<em2Hmy> PMID:29192291
- Fgf4: Fgf4<tm1Gol>/Fgf4<tm1Gol> PMID:7809630
- Ptpn12: Ptpn12<tm1Mtr>/Ptpn12<tm1Mtr> PMID:17070019
- Cyp26b1 (cytochrome P450, family 26, subfamily b, polypeptide 1): Cyp26b1<tm1Dcp>/Cyp26b1<tm1Dcp> PMID:25102060
- Upf1: Upf1<tm1Hcd>/Upf1<tm1Hcd> PMID:11152657
- Rack1: Rack1<tm1Sbif>/Rack1<tm1Sbif> PMID:23212600
- Kdm6a: Kdm6a<tm1.2Afst>/Y PMID:23365460; Kdm6a<tm1.2Afst>/Kdm6a<tm1.2Afst> PMID:23365460
- Axin1: Axin1<tm3Cos>/Axin1<tm3Cos> PMID:19204372; Axin1<tm3Cos>/Axin1<tm4Cos> PMID:19204372
- Letm1: Letm1<Gt(DD0926)Wtsi>/Letm1<+> PMID:23716663; Letm1<Gt(CC0204)Wtsi>/Letm1<+> PMID:23716663
- Glmn: Glmn<em1(IMPC)Bay>/Glmn<em1(IMPC)Bay>
- Foxo1: Foxo1<tm1.1Dac>/Foxo1<tm1.1Dac> PMID:22055502
- Palb2: Palb2<tm1.2Dli>/Palb2<tm1.2Dli> PMID:23657012
- Fbxl5: Fbxl5<tm1Kei>/Fbxl5<tm1Kei> PMID:21907140
- Zeb2: Zeb2<tm1.2Yhi>/Zeb2<tm1.2Yhi> PMID:11857784
- Slc2a1: Slc2a1<Rgsc200>/Slc2a1<Rgsc200> PMID:31399478
- Kif22: Kif22<tm1.1Tya>/Kif22<tm1.1Tya> PMID:18329364
- Slc34a2: Slc34a2<tm1Sega>/Slc34a2<tm1Sega> PMID:21816756
- Sacm1l: Sacm1l<Gt(NPX473)Byg>/Sacm1l<Gt(NPX473)Byg> PMID:18480408
- Hemk2: N6amt1<tm1Gxu>/N6amt1<tm1Gxu> PMID:20606008
- Otx2: Otx2<tm10Asim>/Otx2<tm10Asim> PMID:19615442; Otx2<tm10Asim>/Otx2<tm11Asim> PMID:19615442
- Supv3l1: Supv3l1<tm1Jkl>/Supv3l1<tm1Jkl> PMID:17961633
- Ankmy2: Ankmy2<em1(IMPC)Bay>/Ankmy2<em1(IMPC)Bay>
- Fgf3: Fgf3<tm1Mrc>/Fgf3<tm1.1Sms> PMID:20171206; Fgf3<tm1.1Sms>/Fgf3<tm1.1Sms> PMID:20171206
- Pofut2: Pofut2<Gt(RST434)Byg>/Pofut2<Gt(RST434)Byg> PMID:20637190
- Acvr1: Acvr1<tm1Enl>/Acvr1<tm1Enl> PMID:10226013; Acvr1<tm1.1Mak>/Acvr1<tm1.1Mak> PMID:32142668
- Opa1: Opa1<Q285X>/Opa1<Q285X> PMID:17428816
- Wt: Wt/Wt PMID:5814491
- Med24 (mediator complex subunit 24): Med24<tm1Rgr>/Med24<tm1Rgr> PMID:12093747
- Anln: Anln<em1(IMPC)Bay>/Anln<em1(IMPC)Bay>
- Phgdh: Phgdh<tm1b(KOMP)Wtsi>/Phgdh<tm1b(KOMP)Wtsi>
- Cdh1: Cdh1<tm4(Cdh2)Kem>/Cdh1<tm4(Cdh2)Kem> PMID:17138661
- Fgfr1: Fgfr1<tm10.1Sor>/Fgfr1<tm10.1Sor> PMID:26341559
- Psmg1 (proteasome (prosome, macropain) assembly chaperone 1): Psmg1<tm1.2Smta>/Psmg1<tm1.2Smta> PMID:20498273
- Eng: Eng<tm2.2Hma>/Eng<tm2.2Hma> PMID:17506087
- Gclc (glutamate-cysteine ligase, catalytic subunit): Gclc<tm1Mwl>/Gclc<tm1Mwl> PMID:10805773
- Rttn: Rttn<TgTn(sb-cHS4,Tyr)2514A-1bOve>/Rttn<TgTn(sb-cHS4,Tyr)2514A-1bOve>
- Ncdn: Ncdn<tm1Afu>/Ncdn<tm1Afu> PMID:14559245
- Hinfp: Hinfp<tm1Gss>/Hinfp<tm1Gss> PMID:19590016
- Nr6a1 (nuclear receptor subfamily 6, group A, member 1): Nr6a1<tm1Coo>/Nr6a1<tm1Coo> PMID:11134352; Nr6a1<Gt(RRA042)Byg>/Nr6a1<Gt(RRA042)Byg> PMID:19164181; Nr6a1<tm1d(EUCOMM)Wtsi>/Nr6a1<tm1d(EUCOMM)Wtsi> PMID:23762465; 1 more
- Zfp949: Zfp949<tm1Htno>/Zfp949<tm1Htno> PMID:27196371
- Brca2: Brca2<tm1Arge>/Brca2<tm1Arge> PMID:9171368; Brca2<tm1.1Brn>/Brca2<tm1.1Brn> PMID:11694875
- Prdm1: Prdm1<tm3.1Liz>/Prdm1<tm3.1Liz> PMID:22733990
- Wdhd1: Wdhd1<em1Isyu>/Wdhd1<em1Isyu> PMID:33716172
- Usp7: Usp7<tm2.1Wgu>/Usp7<tm2.1Wgu> PMID:21350561
- Ino80: Ino80<tm1.1Schg>/Ino80<tm1.1Schg> PMID:23979016
- Trim59: Trim59<tm1Ryag>/Trim59<tm1Ryag> PMID:29467473
- Nup133: Nup133<Gt(RRK090)Byg>/Nup133<Gt(RRK090)Byg> PMID:18539113; Nup133<Gt(RRK090)Byg>/Nup133<mermaid> PMID:18539113
- Atad3a (ATPase family, AAA domain containing 3A): Atad3a<Gt(E118D03)Wrst>/Atad3a<Gt(E118D03)Wrst> PMID:23372768
- Ppp2ca: Ppp2ca<tm1.2Nju>/Ppp2ca<tm1.2Nju> PMID:21998041
- Mettl3: Mettl3<tm1Jhha>/Mettl3<tm1Jhha> PMID:25569111
- Por: Por<tm1Cbk>/Por<tm1Cbk> PMID:11742006
- Alg6: Alg6<em1(IMPC)Tcp>/Alg6<em1(IMPC)Tcp>
- Axin2 (axin 2): Axin2<tm1b(KOMP)Wtsi>/Axin2<tm1b(KOMP)Wtsi>
- Trp63: Trp63<tm1Sin>/Trp63<tm1Sin> PMID:22274697; Trp63<tm3Aam>/Trp63<tm3Aam> PMID:23775923; Trp63<tm3.1Aam>/Trp63<tm3.1Aam> PMID:23775923; 1 more
- Shb: Shb<tm1.1Miwe>/Shb<tm1.1Miwe> PMID:17676633; Shb<tm1.1Miwe>/Shb<+> PMID:17676633
- Haao: Haao<em1Dunw>/Haao<em1Dunw> PMID:28792876
- Mycn: Mycn<tm1Par>/Mycn<tm1Par> PMID:1459449
- Mtch2 (mitochondrial carrier 2): Mtch2<tm1Atgr>/Mtch2<tm1Atgr> PMID:20436477
- B9d1 (B9 protein domain 1): B9d1<tm1d(EUCOMM)Wtsi>/B9d1<tm1d(EUCOMM)Wtsi> PMID:21763481
- Nle1: Nle1<tm1.2Cota>/Nle1<tm1.2Cota> PMID:24062412
- Smad5: Smad5<tm1Zuk>/Smad5<tm1Zuk> PMID:10079226
- Shroom3: Shroom3<Gt(ROSA53)Sor>/Shroom3<Gt(ROSA53)Sor> PMID:10589677
- Ds: Ds/Ds<+> PMID:13587873; Ds/Ds PMID:13587873
- Samd1: Samd1<tm1Pfi>/Samd1<tm1Pfi> PMID:36810619
- Tpx2 (TPX2, microtubule-associated): Tpx2<Gt(D028B03)Wrst>/Tpx2<Gt(D028B03)Wrst> PMID:22266221; Tpx2<Gt(D028B03)1.2Wrst>/Tpx2<Gt(D028B03)1.2Wrst> PMID:22266221
- Gtf2i: Gtf2i<tm1Vcam>/Gtf2i<tm1Vcam> PMID:20403157
- Pten: Pten<tm1.1Mro>/Pten<tm1.1Mro> PMID:12091320
- Spring1 (SREBF pathway regulator in golgi 1): Spring1<em1Nki>/Spring1<em1Nki> PMID:32111832
- Flt1: Flt1<tm1Jrt>/Flt1<tm1Jrt> PMID:10357944; Flt1<tm2Msh>/Flt1<+> PMID:15601855
- Vangl2: Vangl2<Lp>/Vangl2<Lp> PMID:16571627
- Pigq: Pigq<tm2b(EUCOMM)Wtsi>/Pigq<tm2b(EUCOMM)Wtsi>
- Hhex: Hhex<tm1Jomb>/Hhex<tm1Jomb> PMID:18940732
- Usp8: Usp8<tm1.2Kpk>/Usp8<tm1.2Kpk> PMID:17452457
- Pabir1: Pabir1<em2Yhua>/Pabir1<+> PMID:36715298
- Washc1: Washc1<tm1.1Xya>/Washc1<tm1.1Xya> PMID:23974797
- Ptk7: Ptk7<chz>/Ptk7<chz> PMID:20704721
- Frem2: Frem2<my>/Frem2<my> PMID:8055142
- Elof1: Elof1<tm1.1(KOMP)Vlcg>/Elof1<tm1.1(KOMP)Vlcg> PMID:31276560
- Atp6ap1: Atp6ap1<tm1Mhzh>/Atp6ap1<tm1Mhzh> PMID:22087256
- Axd: Axd/Axd PMID:21262862
- Puf60: Puf60<tm1.1Kmtsu>/Puf60<tm1.1Kmtsu> PMID:25671302
- Cc2d2a: Cc2d2a<tm1Asw>/Cc2d2a<tm1Asw> PMID:24947469
- Twnk: Twnk<tm1.2Lrsn>/Twnk<tm1.2Lrsn> PMID:23393161
- Rgma: Rgma<tm1Arbr>/Rgma<tm1Arbr> PMID:14749425
- Mirc5: Mirc5<tm1Jae>/Mirc5<tm1Jae> PMID:21844366
- Mrpl41: Mrpl41<Tg(Tyr)2356A-2b1Ove>/Mrpl41<Tg(Tyr)2356A-2b1Ove>
- Mecr: Mecr<tm1a(EUCOMM)Wtsi>/Mecr<tm1a(EUCOMM)Wtsi> PMID:28369354
- Chd1: Chd1<tm1b(KOMP)Rsan>/Chd1<tm1b(KOMP)Rsan> PMID:25480920
- Rad9a: Rad9a<tm1.1(KOMP)Wtsi>/Rad9a<tm1.1(KOMP)Wtsi> PMID:27671873
- Alg10: Alg10b<tm1.1(KOMP)Vlcg>/Alg10b<tm1.1(KOMP)Vlcg>
- Slk: Slk<Gt(BC0415)Wtsi>/Slk<Gt(BC0415)Wtsi> PMID:24868594
- Rb1: Rb1<tm1Brd>/Rb1<tm1Brd> PMID:1406932
- Hand1: Hand1<tm2.1(Hand1)Abfi>/Hand1<tm2.1(Hand1)Abfi> PMID:20737509
- Pnpla6: Pnpla6<tm1Mos>/Pnpla6<tm1Mos> PMID:14749382
- Kat8: Kat8<tm2Thl>/Kat8<tm2Thl> PMID:17967868
- Wtap: Wtap<Gt(ROSANBetageo)5B4Masn>/Wtap<Gt(ROSANBetageo)5B4Masn> PMID:17644066
- Slc39a1: Slc39a1<tm1.1Gka>/Slc39a1<tm1.1Gka> PMID:16652366
- Ddx11: Ddx11<tm1Jiml>/Ddx11<tm1Jiml> PMID:17611414
- F3 (coagulation factor III, tissue factor): F3<tm1Dco>/F3<tm1Dco> PMID:8779717
- Tln1 (talin 1): Tln1<tm1Crit>/Tln1<tm1Crit> PMID:11084655; Tln1<tm3Crit>/Tln1<tm3Crit> PMID:11084655
- Sinhcaf: Sinhcaf<tm1Hmd>/Sinhcaf<tm1Hmd> PMID:30070635
- Ssbp3: Ssbp3<Gt(XB276)Byg>/Ssbp3<Gt(XB276)Byg> PMID:16864769
- Lefty2: Lefty2<tm1Hmd>/Lefty2<tm1Hmd> PMID:10518210
- Phactr4 (phosphatase and actin regulator 4): Phactr4<Gt(RRA075)Byg>/Phactr4<Gt(RRA075)Byg> PMID:17609112
- Tet1: Tet1<Gt(RRG140)Byg>/Tet1<Gt(RRG140)Byg> PMID:28504700
- Xrcc3: Xrcc3<em4Mjn>/Xrcc3<em4Mjn> PMID:34601382
- Kmt2b: Kmt2b<tm2.1Afst>/Kmt2b<tm2.1Afst> PMID:20808952
- Bmp4 (bone morphogenetic protein 4): Bmp4<tm1b(EUCOMM)Hmgu>/Bmp4<tm1b(EUCOMM)Hmgu>

Identifier: MP:0001672
Synonyms: abnormal embryogenesis/ development; embryogenesis/ development abnormalities
Parent terms: is a embryo phenotype
Child terms with annotated genes: embryonic growth arrest (350); abnormal developmental patterning (575); embryonic growth retardation (756); abnormal preimplantation embryo development (155); abnormal pharyngeal arch development (6)
